# endosome organization

Organism: Xenopus tropicalis
Source: Gene Ontology annotations
Aspect: biological process
Evidence codes: IBA biological aspect of ancestor; IEA electronic annotation; ISS sequence or structural similarity

A process that is carried out at the cellular level which results in the assembly, arrangement of constituent parts, or disassembly of endosomes.

Genes annotated directly (6):
- aktip (AKT interacting protein): acts upstream of or within, ISS
- dnajc13 (DnaJ heat shock protein family (Hsp40) member C13): acts upstream of or within, IEA
- lamtor1 (late endosomal/lysosomal adaptor, MAPK and MTOR activator 1): acts upstream of or within, ISS
- pheta1 (PH domain containing endocytic trafficking adaptor 1): acts upstream of or within, IEA | involved in, IBA
- pheta2 (PH domain containing endocytic trafficking adaptor 2): acts upstream of or within, IEA | involved in, IBA
- snx33 (sorting nexin 33): acts upstream of or within, ISS

Genes annotated directly: involved in, IBA (15):
vps11, plekha3, pi4k2b, vps18, arfgef2, LOC101732662, pi4k2a, plekhj1, plekhf1, fhip1b, sqstm1, washc4, usp8, plekhf2, washc5

Further genes annotated to more specific terms (1):
vps37b

Identifier: GO:0007032
Synonyms: endosome organisation
Parent terms: is a vesicle organization; part of endomembrane system organization
Child terms with annotated genes: multivesicular body organization (1)
